Organism: Homo sapiens
Source: Enrichr library Rummagene signatures
Set type: gene sets mined from supplementary tables of open-access papers
Resource: https://rummagene.com/

Labelled down (50):
ITPRID2, LYPD6B, NGEF, OASL, OTUD7B, OTX1, OVOL1, PAQR7, PBLD, PLA2G1B, POU2AF1, PPARD, PPRC1, RAF1, RASEF, RBM38, RBPJ, RETSAT, RHOD, RHOU, RIPK3, SECTM1, SEMA4G, SGK1, SGSH,
SIPA1, SMAD1, SMO, SPATA13, SPRY1, TARBP2, TBC1D16, TCF3, TK1, TMPRSS2, TNFRSF10A, TNFRSF10B, TNFRSF10C, TNFRSF10D, TNNI2, TPBG, TRAF4, TRIM31, UBA7, UBD, USP54, VWA2, ZBTB16, ZFP36L1, ZYX

Gene set: PMC6547541-13059 2019 1713 MOESM2 ESM.xlsx-Eig DN-Unnamed 55
Study: PMC6547541
